Organism: Canis lupus familiaris
Source: Gene Ontology annotations
Aspect: biological process
Evidence codes: IEA electronic annotation

Genes annotated directly (1):
- UXS1 (UDP-glucuronate decarboxylase 1): involved in, IEA

GO term: UDP-D-xylose biosynthetic process
The chemical reactions and pathways resulting in the formation of UDP-D-xylose, uridinediphosphoxylose, a substance composed of xylose in glycosidic linkage with uridine diphosphate.
Identifier: GO:0033320
Synonyms: UDP-D-xylose anabolism; UDP-D-xylose biosynthesis; UDP-D-xylose formation; UDP-D-xylose synthesis
Parent terms: is a nucleotide-sugar biosynthetic process; is a UDP-D-xylose metabolic process
